Organism: Homo sapiens
Source: miEAA, NPInter mature

microRNAs (13):
hsa-miR-1185-5p, hsa-miR-1266-5p, hsa-miR-138-2-3p, hsa-miR-144-3p, hsa-miR-155-3p, hsa-miR-3127-5p, hsa-miR-365a-3p, hsa-miR-373-3p, hsa-miR-495-3p, hsa-miR-510-5p, hsa-miR-541-3p, hsa-miR-548p, hsa-miR-616-3p

microRNA set: ABCA5
